# KLF8 (KLF transcription factor 8)

Organism: Homo sapiens
Source: TransmiR v3, ChIP-seq

Level 1: binding at a predicted promoter (55):
- hsa-mir-10392
- hsa-mir-10397
- hsa-mir-10522
- hsa-mir-1180
- hsa-mir-12119
- hsa-mir-12136
- hsa-mir-1271
- hsa-mir-1302-10
- hsa-mir-1302-3
- hsa-mir-146b
- hsa-mir-197
- hsa-mir-2467
- hsa-mir-26b
- hsa-mir-3133
- hsa-mir-3134
- hsa-mir-3155a
- hsa-mir-3185
- hsa-mir-3202-1
- hsa-mir-3692
- hsa-mir-4440
- hsa-mir-4441
- hsa-mir-4520-2
- hsa-mir-4522
- hsa-mir-4638
- hsa-mir-4647
- hsa-mir-4666a
- hsa-mir-4674
- hsa-mir-4706
- hsa-mir-4757
- hsa-mir-4784
- hsa-mir-4794
- hsa-mir-4999
- hsa-mir-5087
- hsa-mir-5188
- hsa-mir-563
- hsa-mir-5692c-2
- hsa-mir-604
- hsa-mir-6131
- hsa-mir-616
- hsa-mir-6516
- hsa-mir-661
- hsa-mir-6736
- hsa-mir-6740
- hsa-mir-6773
- hsa-mir-6780b
- hsa-mir-6787
- hsa-mir-6790
- hsa-mir-6796
- hsa-mir-6859-2
- hsa-mir-6864
- hsa-mir-6865
- hsa-mir-6885
- hsa-mir-7-1
- hsa-mir-92b
- hsa-mir-938

Level 2: binding at a promoter supported by high-throughput data (116):
hsa-let-7e, hsa-let-7i, hsa-mir-103a-2, hsa-mir-1178, hsa-mir-1236, hsa-mir-1255b-2, hsa-mir-125a, hsa-mir-1273d, hsa-mir-1277, hsa-mir-1278, hsa-mir-1289-1, hsa-mir-1303, hsa-mir-1322, hsa-mir-182, hsa-mir-183, hsa-mir-191, hsa-mir-1913, hsa-mir-196a-1, hsa-mir-2276, hsa-mir-2909, hsa-mir-3064, hsa-mir-30c-1, hsa-mir-30e, hsa-mir-3132, hsa-mir-3140,
hsa-mir-3157, hsa-mir-3163, hsa-mir-3173, hsa-mir-3177, hsa-mir-320a, hsa-mir-324, hsa-mir-33a, hsa-mir-3677, hsa-mir-3691, hsa-mir-3909, hsa-mir-3917, hsa-mir-425, hsa-mir-4438, hsa-mir-4448, hsa-mir-4453, hsa-mir-4458, hsa-mir-4504, hsa-mir-4511, hsa-mir-4523, hsa-mir-4673, hsa-mir-4727, hsa-mir-4730, hsa-mir-4749, hsa-mir-4750, hsa-mir-4755,
hsa-mir-4762, hsa-mir-5009, hsa-mir-5047, hsa-mir-5094, hsa-mir-5187, hsa-mir-548aw, hsa-mir-548d-1, hsa-mir-548h-3, hsa-mir-5697, hsa-mir-5706, hsa-mir-586, hsa-mir-593, hsa-mir-597, hsa-mir-598, hsa-mir-6125, hsa-mir-614, hsa-mir-630, hsa-mir-632, hsa-mir-635, hsa-mir-640, hsa-mir-643, hsa-mir-648, hsa-mir-6719, hsa-mir-6728, hsa-mir-6741,
hsa-mir-6742, hsa-mir-6759, hsa-mir-6766, hsa-mir-6767, hsa-mir-6780a, hsa-mir-6797, hsa-mir-6798, hsa-mir-6799, hsa-mir-6802, hsa-mir-6803, hsa-mir-6804, hsa-mir-6806, hsa-mir-6814, hsa-mir-6816, hsa-mir-6819, hsa-mir-6827, hsa-mir-6831, hsa-mir-6832, hsa-mir-6836, hsa-mir-6840, hsa-mir-6852, hsa-mir-6853, hsa-mir-6854, hsa-mir-6859-3, hsa-mir-6861,
hsa-mir-6866, hsa-mir-6868, hsa-mir-6875, hsa-mir-6877, hsa-mir-6882, hsa-mir-6894, hsa-mir-6895, hsa-mir-7106, hsa-mir-7109, hsa-mir-762, hsa-mir-8077, hsa-mir-922, hsa-mir-933, hsa-mir-940, hsa-mir-96, hsa-mir-99b
